Organism: Mus musculus
Source: Rat Genome Database disease ontology annotations
Evidence codes: IMP mutant phenotype; ISO sequence orthology

Genes annotated directly (3):
- Aldob (aldolase B, fructose-bisphosphate): ISO from OMIM; ISO from ClinVar PMID:10024431; ISO from CTD PMID:15733923; 1 more | susceptibility, ISO PMID:15532022
- Khk (ketohexokinase): treatment, IMP PMID:29533924
- Aldoa (aldolase A, fructose-bisphosphate): IMP PMID:25637246

Disease: hereditary fructose intolerance syndrome
A carbohydrate metabolic disorder characterized by recurrent vomiting, abdominal pain, and hypoglycemia that may be fatal after introduction of fructose or sucrose to the diet that has material basis in homozygous or compound heterozygous mutation in the aldolase B gene (ALDOB) on chromosome 9q31.
Identifier: DOID:9869
Synonyms: ALDOB deficiencies; ALDOB Deficiency; ALDOB-RELATED CONDITION; aldolase B deficiencies; Aldolase B Deficiency; fructosaemia
Parent terms: is a syndrome; is a Fructose Metabolism, Inborn Errors
